Organism: Bos taurus
Source: Gene Ontology annotations
Aspect: biological process
Evidence codes: IBA biological aspect of ancestor; IEA electronic annotation

Genes annotated directly (2):
- EXO1 (exonuclease 1): involved in, IBA; IEA
- PCNA (proliferating cell nuclear antigen): involved in, IBA; IEA

Genes annotated directly: involved in, IEA; IBA (5):
MSH2 PMS2 MLH3 MLH1 MSH6

Genes annotated directly: involved in, IEA (7):
- MSH5 (mutS homolog 5)
- MSH3 (mutS homolog 3)
- SETD2 (SET domain containing 2, histone lysine methyltransferase)
- MSH4 (mutS homolog 4)
- PMS1
- RNASEH2A (ribonuclease H2 subunit A)
- WRN (WRN RecQ like helicase)

GO term: mismatch repair
A system for the correction of errors in which an incorrect base, which cannot form hydrogen bonds with the corresponding base in the parent strand, is incorporated into the daughter strand. The mismatch repair system promotes genomic fidelity by repairing base-base mismatches, insertion-deletion loops and heterologies generated during DNA replication and recombination.
Identifier: GO:0006298
Synonyms: MMR
Parent terms: is a DNA repair
Child terms with annotated genes: meiotic mismatch repair (2); mismatch repair involved in maintenance of fidelity involved in DNA-dependent DNA replication (1)
